Disease: familial hypocalciuric hypercalcemia 1
Species: Homo sapiens
Database: Rat Genome Database disease ontology annotations
Description: A familial hypocalciuric hypercalcemia that has material basis in heterozygous loss-of-function mutations in the CASR gene on chromosome 3q21.
Identifier: DOID:0060700
Synonyms: familial benign hypercalcemia 1; familial benign hypercalcemia type 1; familial hypocalciuric hypercalcemia, type 1; familial hypocalciuric hypercalcemia, type I; FBH1; FHH1
Parent terms: is a familial hypocalciuric hypercalcemia
Evidence codes: EXP inferred from experiment; IAGP association of genotype and phenotype; ISO sequence orthology; ISS sequence or structural similarity

Genes annotated directly (1):
- CASR (calcium sensing receptor): EXP from CTD PMID:7916660; IAGP from ClinVar; IAGP from ClinVar PMID:10843194; 27 more | susceptibility, IAGP from OMIM
